Organism: Danio rerio
Source: Alliance of Genome Resources curated wild-type expression
Aspect: zebrafish anatomy

Genes expressed here (2):
- grm2b (glutamate metabotropic receptor 2b): (Larval:Day 5, RNA in situ) PMID:23047810
- slc2a3a (solute carrier family 2 member 3a): (Adult, RNA in situ) PMID:31507372

Further genes annotated to more specific terms (59):
- gdnfa (glial cell derived neurotrophic factor a)
- tmtops3a (teleost multiple tissue opsin 3a)
- phox2bb (paired like homeobox 2Bb)
- sst1.1 (somatostatin 1, tandem duplicate 1)
- ucn1 (urocortin 1)
- mtbl (metallothionein-B-like)
- fosab (Fos proto-oncogene, AP-1 transcription factor subunit b)
- chrnb4 (cholinergic receptor nicotinic beta 4 subunit)
- nes (nestin)
- kiss1ra (KISS1 receptor a)
- cxcl12a (C-X-C motif chemokine ligand 12a)
- mdga2a (MAM domain containing glycosylphosphatidylinositol anchor 2a)
- chrna2a (cholinergic receptor nicotinic alpha 2a subunit)
- htr1aa (5-hydroxytryptamine receptor 1A a)
- septin3 (septin 3)
- olfm2a (olfactomedin 2a)
- tmtops2a (teleost multiple tissue opsin 2a)
- or30bt3 (odorant receptor family 30, subfamily BT, member 3)
- xgb (x globin)
- gad1b (glutamate decarboxylase 1b)
- gap43 (growth associated protein 43)
- septin5a (septin 5a)
- prl2 (prolactin 2)
- fgf19 (fibroblast growth factor 19)
- mir133b (microRNA 133b)
- pcdh17 (protocadherin 17)
- galr2b (galanin receptor 2b)
- nr4a2b (nuclear receptor subfamily 4, group A, member 2b)
- septin5b (septin 5b)
- valopb (vertebrate ancient long opsin b)
- septin8a (septin 8a)
- dre-mir-153a (microRNA 153a)
- alcama (activated leukocyte cell adhesion molecule a)
- tac1 (tachykinin precursor 1)
- isl1a (ISL LIM homeobox 1a)
- chatb (choline O-acetyltransferase b)
- phox2a (paired like homeobox 2A)
- sst2 (somatostatin 2)
- adra2a (adrenoceptor alpha 2A)
- tmtops2b (teleost multiple tissue opsin 2b)
- chrna2b (cholinergic receptor nicotinic alpha 2b subunit)
- chrna5 (cholinergic receptor, nicotinic, alpha 5)
- grm8a (glutamate metabotropic receptor 8a)
- gfod1 (Gfo/Idh/MocA-like oxidoreductase domain containing 1)
- ache (acetylcholinesterase (Yt blood group))
- l1camb (L1 cell adhesion molecule, paralog b)
- chata (choline O-acetyltransferase a)
- rxfp3.2b (relaxin family peptide receptor 3.2b)
- pcdh19 (protocadherin 19)
- kctd12.2 (potassium channel tetramerization domain containing 12, tandem duplicate 2)
- gfod2 (Gfo/Idh/MocA-like oxidoreductase domain containing 2)
- tmtopsb (teleost multiple tissue opsin b)
- kctd12.1 (potassium channel tetramerization domain containing 12, tandem duplicate 1)
- galr2a (galanin receptor 2a)
- pax2a (paired box 2a)
- grm8b (glutamate metabotropic receptor 8b)
- trh (thyrotropin-releasing hormone)
- kiss1 (KiSS-1 metastasis suppressor)
- adcyap1a (adenylate cyclase activating polypeptide 1a)

Structure: tegmental nucleus
Identifier: ZFA:0005577
Parent terms: is a midbrain nucleus; part of tegmentum
Child terms with annotated genes: nucleus Edinger-Westphal (5); rostral tegmental nucleus (5); dorsal tegmental nucleus (21); lateral lemniscus nucleus (7); trochlear motor nucleus (6); nucleus ruber (2); oculomotor nucleus (17); interpeduncular nucleus tegmentum (18)
